Disease: parastremmatic dwarfism
Species: Caenorhabditis elegans
Database: Alliance of Genome Resources disease annotations
Description: An osteochondrodysplasia characterized by severe dwarfism, kyphoscoliosis, stiffness of large joints and bowing and twisting of lower limbs that has material basis in heterozygous mutation in the TRPV4 gene on chromosome 12q24.11.
Identifier: DOID:0111539
Synonyms: parastremmatic dysplasia
Parent terms: is a autosomal dominant disease; is a scoliosis; is a intellectual disability; is a osteochondrodysplasia; is a kyphosis; is a Dwarfism
Evidence codes: IEA electronic annotation

Associated genes (2):
- ocr-4 (Ion transport domain-containing protein): implicated via orthology, IEA based on TRPV4 (Hsa)
- osm-9 (Ion transport domain-containing protein): implicated via orthology, IEA based on TRPV4 (Hsa)
